RADIO-TARTAGLIA SYNDROME
Rattus norvegicus, Rat Genome Database disease ontology annotations

This disease is a neurodevelopmental disorder characterized by global developmental delay with impaired intellectual development, speech delay, hypotonia, mild motor difficulties, and craniofacial dysmorphism.

Identifier: DOID:9006249
Synonyms: RATARS; SPEN-RELATED CONDITION; SPEN-RELATED DISORDERS
Parent terms: is a intellectual disability; is a Muscle Hypotonia; is a Developmental Disease
Evidence codes: ISO sequence orthology

Genes annotated directly (1):
- Spen (spen family transcriptional repressor): ISO from OMIM; ISO from ClinVar PMID:24033266
